Organism: Mus musculus
Source: TFLink, small- and large-scale evidence (part 1 of 2)

Targets (4752):
Zfp37, Ociad1, Arrdc3, Galnt1, Fuca1, Mfap5, Fkbp1a, Ift52, Csnk1d, Trim3, Cenpx, Ak1, Cox6a2, Tmem167, Pcf11, Asb2, Palb2, Anxa2, Mpst, Psmd11, Twnk, Rnf5, Rnf19b, Rcor1, Sult6b1,
Eef1d, Psmd2, Rtl5, Ptp4a3, Nrp1, Gmfg, Camk2d, Zfp950, Cab39l, Magohb, Eef1akmt2, Igf1, Tmed2, Pemt, Ap3s1, Szt2, Hif1an, Pkn2, Prcd, Efcab14, Ppp1r3d, Zfp65, Fzd2, Commd1b, Rtn3,
Noxo1, Cdt1, Tulp1, Ddx42, Saxo4, Snrpd3, Sirt2, Dhrs3, Fbxo42, Cblc, Olfml3, Otulin, Skil, Sdc1, Dyrk1a, Cap1, Hps3, Tmem45a, Ndufs2, Pgk1, Dcaf6, Tle3, Asph, Sh3kbp1, Ift140,
Atp6v0d1, Rcor2, Dcp2, Hcfc1r1, Ppargc1b, Znrf2, Agl, Cse1l, Herpud1, Ndufs8, Mxd4, Ttc9c, Zfp691, Gtf3c6, Irf8, Kcmf1, Cirbp, Eci2, Ube2l3, Crebzf, Rps18, Ly96, Mesd, Ocel1, Stk24,
Ptpn23, Cygb, Yy1, Tsr3, Mideas, Niban2, Ubl7, Ash2l, Spdye4b, Rpl18a, Ubl5, Tmem161b, Eif1, Exoc7, Abhd12, Cldn3, Isg20l2, Slc72a1, Kbtbd7, Fgfr1, Dynlt2b, Rps15, Men1, Atosa, Klhl21,
Babam1, Ppfibp1, Zfp839, Man2c1, Clip4, Dnajb9, Ndufa12, Zfyve21, Rfc4, Mmachc, Tlcd5, Rassf1, Adamts1, Etv2, Fastkd3, Map2k2, Wdcp, Hacl1, Ppt2, Tmem143, Pabir1, Zfp688, Hsd17b8, Ppp2r1b, Brd2,
Cbln3, Gbe1, Greb1, Psmb5, Tax1bp1, Ap4m1, Prmt7, Tut1, Zfp574, Fpgs, Ror2, Nucleolin, Fbxo34, Sptbn1, Lamtor1, Clspn, Rictor, Orc6, Get4, Tmem11, Anks3, Gin1, Myh14, Nup85, Clba1,
Mims2, Eif2d, Sec23ip, Lmbr1l, Rcbtb1, Thoc6, Ptpn6, Atf1, Atp5mc1, Tg, Sorbs2, Rad51c, H2az1, Pank2, Prkd3, Mindy3, Ube2k, Mybphl, Mob4, Supv3l1, Pls3, Sec61b, Asb12, Uvssa, Ncoa2,
Apba1, Kctd2, Fmnl1, BC049762, Phf12, Pidd1, Hacl2, Mypop, Ctps1, Rars2, Prkar2b, Ebag9, Nthl1, Mlec, Ddx59, Bcan, Pik3r6, Cdca4, 1500011B03Rik, Sardh, Gm20517, Itgb1bp2, Josd2, Nop14, Hsp90b1,
Stip1, Efnb3, Fat1, Cdkn1a, Rab5c, Anapc13, Cldn18, Tmem63b, Zbtb1, Ran, Zbtb7c, Mkrn3, Dnajc17, Cavin1, Manf, Matr3, Stard5, Lsp1, Vill, Msx2, Abhd6, Vps29, Rasa2, Rps7, Hic1,
Plekhg2, Slco5a1, Rab11a, Mix23, Ogt, Akr1b10, Tmem218, Grb14, Pim3, Cops4, Mpc2, Nebl, Acad10, Hsd17b14, A4gnt, Gdf1, Ncoa7, Cdc42se2, Zfp174, Stxbp5, Ppp1r1b, Pfkl, Ssh2, Gfer, Kif1b,
Supt7l, Ctdspl2, Gls, Zbtb35, Rem2, Med7, Pfn4, Pnrc1, Ttc33, Mllt6, Gm10941, Morf4l2, Myh6, Pcgf2, Fmo6, Lztfl1, Usp30, Ramac, Klf10, Tcf4, Rnf4, Anxa6, Ybx1, Prps1, Catsper2,
Cenpt, Ppie, Btbd6, Ppp1r37, Uqcrc2, Srp72, Rabgap1l, Usp3, Grb10, Thap7, Rpl6, Gask1b, Lrch4, Acvr1b, Cldn7, Vma21, Septin10, Zswim3, Tmem115, Nars2, Ufsp1, Nlrc5, Utp3, Dll4, Lmo4,
Tmtc4, Atg12, Coq2, Limk1, Jup, Hdhd2, Duox2, Ticam1, Fiz1, Igfbp6, Mgll, Cabyr, Gorab, Psmc1, Slc4a1ap, Ensa, Pih1d1, Tmem86a, Pde7a, Tra2a, Phf2, Cep112, Gstt2, Micos10, Tbkbp1,
Smad1, Khk, Gphr, Irf1, Sbk2, Suds3, Cant1, Fosl2, Pard6a, Gm10644, Mest, Tgfbr1, Ctnnd1, Kcnj11, Pold3, Sav1, Mtf2, Pnp, B3gnt5, Tial1, Csf1, Npepps, Sacm1l, Shf, Atxn1,
Tceal5, Zfp710, Ccdc47, Kmt5a, Svil, Zfp1008, Hes1, Eaf2, Rhob, Bbx, Pla2g6, P3h4, H2bc12, Deaf1, Zfp329, Bltp1, Dpm1, H2ac8, Atp6v1h, Brix1, Sumf2, Zfp963, Gramd1c, Dazap1, Parva,
Abcc10, Phf14, Cadm2, Acaa2, Ist1, Atpaf2, Lrp1, Got1, Smim8, Plod3, Arl8b, Mars2, Fnbp4, Ggn, Rad54b, Prpsap2, Nenf, Cep350, Tmem170b, Tsr1, Tcp1, Rps9, Tpst1, Rer1, Cbx2,
Ifna13, Bzw1, Pfdn2, Tmem163, Rsf1, Cish, Taok1, Mapk8, Abhd18, Gnb1, Bptf, Ppp2r3c, Caprin1, Xrcc6, Ufl1, Cox5b, Fzd5, Ubac2, Atp5mc3, Ftsj3, Klhl28, Eci1, Vmac, Kntc1, Coasy,
Igf2bp2, Txndc12, Pds5a, Map3k2, Smarcc2, Adck5, Pin1, Gtpbp1, Abcf3, Tbc1d10b, Ap3m1, Cab39, Tti2, Atg3, Ldha, Traj39, Cox6a1, Kirrel1, Akip1, Zfp459, Dnajb1, Bcs1l, Tm9sf4, Gnai2, Farp2,
Vps26c, Nvl, Csrnp2, Tbc1d32, Clk4, H2ac25, Grk5, Ephb4, Abca1, Stum, Itgb4, Fhip1b, Extl2, Rps4x, Zbtb14, Eif2b4, Ate1, Spr, Tpra1, Grpel2, Rhot1, Slc35e2, Dmp1, Fbxl17, Adprs,
Clstn3, Rpl23a, Wipi1, Rras2, Adam22, Myo18a, Cops8, Ssna1, Ap1ar, Cradd, Ptpn9, Dlc1, Pigm, Snx1, Zfp719, Cpsf6, Cct5, Agap3, Xpo7, Cep152, Mfn2, Tmem35b, Ntaq1, Tspan14, Dxo,
Rassf2, Gm37988, Ppp1r10, Gm20403, Mtg2, Garnl3, Map1a, Tmem161a, Sack1d, Zfp384, Yipf3, Rnf114, Nsun6, Lad1, Tm2d1, Fras1, Nckap5, Mettl3, Psmd12, Cenpm, Ephb6, Fam227b, Armh4, Xxylt1, Dnajc25,
Cgn, Filip1, Wdr18, Zdhhc7, Magi3, Gadd45g, Ddit4, Ddb1, Pbx1, Nr4a3, Marf1, Impa2, Ints2, Tmem60, Spag5, Psmd6, Snx22, Zc3h6, Fth1, 9130008F23Rik, Pim2, Mblac1, Mocs3, Cdc6, Snx32,
Nf2, Ppil3, Paip2, Wrap53, P3h1, Crls1, Mthfsd, Ppil2, Rit1, Hsp90ab1, Blcap, Fam221a, Slc39a11, Ergic2, Aip, Nadk, Slc12a9, Slc38a7, Lyrm7, Nsfl1c, Ncs1, Ldlrad4, Maf1, Afdn, Faap100,
Dnajc5, Itga9, Ddias, Sgms2, Vma12, Fhl1, Galk1, Slc60a2b, Pnpla8, Rab43, Dusp19, Prune2, Dpysl5, Drc8, Zfp655, Spns1, Abl2, Cdk9, Luc7l2, Mknk2, Gm5148, Uqcc1, Ppp2r3a, Prmt2, Zswim7,
Lgi3, Nsmce3, Vangl2, Cdk7, Sec24d, Rdh13, Trp53rka, Cers1, Atp6v1a, Nubpl, Zfp57, Zfp800, Lin9, Sh3bp1, Mmp14, Sec61g, Hdhd5, Polr2m, Klhl11, Fam20c, Cwc25, Amotl2, Zfp36, Adrm1, Tor3a,
Rrp1, Morn2, Cfap299, Mecr, Ttc13, Cacybp, Fubp3, Sec23a, Timp3, Mettl14, Elmod3, Agrp, Zcchc3, Atp2a2, Urod, Septin9, Pias1, Esrra, Vps52, Rpl22l1, Smap2, Abcc5, Arl14ep, Noct, Lmln,
Cdk16, Klhl22, Fbxl18, Rpp25l, Nmd3, Cdc73, Foxp2, Zdhhc20, Mmp15, Itch, Hspb8, Setd3, Gm815, Cnih4, Qng1, Tmsb4x, Spty2d1, G2e3, Dgkd, Copz1, Ptpdc1, Sh3rf3, Anapc7, Vangl1, Fan1,
Phc2, Aamdc, Invs, Ddx50, Tbc1d24, Sparc, Oard1, 4930558K02Rik, Crebrf, Epha2, Arf1, Coq10b, Zfp617, Ift81, Ypel3, Zfp866, Taco1, Slc25a33, Pcyox1, Dlgap4, Trdv2-1, Ptn, Pdss1, Med17, Luzp1,
Repin1, Zfp942, Pals2, Mettl27, Tmem213, Golga1, Ndufv3, Tnni3, Glmn, Irf2bpl, Rnf11, Rubcn, Nudt8, Ddx24, Zfp629, Cfap36, Tesk1, Rnmt, Mid1, Igf1r, Zzef1, Pou6f1, Surf4, Zfp146, Rin1,
Ermp1, Ostc, Limd2, Smim19, Srek1ip1, Tnnt2, Leng8, Col23a1, Usp18, Prkar2a, Slc9a6, Poldip2, Creld1, Dpp9, Gtf2a1, Tmem126a, Gdf7, Cyb5d1, Cox19, Fxr2, Gfod2, Flii, Usp35, Gipc1, Rnf40,
Sec11c, Rtcb, C2cd2l, Met, Mmgt2, Myzap, Asf1b, Gprin3, Prickle1, Rpusd2, Utp11, Ldb3, Dync1h1, Tmem209, Atosb, Slc4a4, Sh2b1, Rpl26, Dock7, Agtpbp1, Cops7a, Ggnbp2, Rad51b, Rpl9, Rpl11,
Cnnm2, Socs3, Capn7, Anp32a, Mpzl1, Mospd2, Polr1f, Hnrnpa0, Mettl15, Xrn2, Pwwp3a, Rab4b, Dmrta2, Ticrr, Hmgb2, Mindy1, Snrnp40, Tmcc3, Apool, Emc10, Cox17, Bcl6, Ipp, Ugdh, Ddx49,
Nfx1, Nfat5, Mdfic, Nsun4, Rabif, Fermt2, Lsg1, Noc2l, Hypk, Btaf1, Cct3, Ssbp4, Smim12, Pdk1, Aldh6a1, Synj1, A730015C16Rik, Uxt, Il22ra2, Cd82, Mindy2, Chek2, Prelp, Lamb2, Ccdc50,
Prepl, Aaas, Gm11032, Cdk6, Dusp13, Apex1, Gm3625, Polr3f, Grk3, Zcchc10, Eprs1, Tfeb, Orc3, Tnrc6a, Dcun1d2, Pabpn1, Fbxo9, Tox4, Nkain1, Dhrs11, Josd1, Abca2, Atg4d, Zfp11, Plgrkt,
Pccb, Syde2, Itpr2, Hjurp, Tmem88, Pnpla2, Nudt1, Pgd, Zfp367, Kdm2b, Ppm1g, Acacb, Pkp2, Mcur1, Fgf10, 4933406P04Rik, Rabl3, Phldb1, Hectd1, Traf6, Eef1b2, Ccnt2, Gm28778, Elk4, Tmem132a,
Col4a1, Plppr3, Nfxl1, Camk2b, Zfp696, Prkce, Frmd4a, Galnt11, Fam53c, Lrrc40, Gk5, Ccdc85b, Kat8, Tm6sf2, Fam3c, H2bc7, Poc5, Cln8, Cyb5r1, Pygb, Snrpd1, Faf1, Mrpl42, Gm5475, Strip1,
Rpl30, Brf2, Chfr, Popdc2, Rb1cc1, Btbd7, Ccl25, Zbtb41, Tcf21, Slc35f5, Usp8, Myo1d, Zfp526, Arid1b, Rnd3, Tsc22d4, Ssmem1, Cdk5rap1, Nup42, Marchf6, Hnrnph2, Dvl1, Ldlr, Pcdhb12, Cwc22,
Kmt2a, Cacnb2, H4c1, Gmppa, Actg1, Lrrc51, Pafah1b1, Sec61a1, Bri3bp, Tmed5, Jun, Nnt, Cacna1c, Pax6, Plagl1, Tfdp2, Tmem9, Gm10190, Slc35a5, Commd10, Preb, U2af1, Or13j1, Atp7b, Cul9,
Lrrc45, Ddr1, Trp53bp2, Cables2, Jhy, Sypl1, Cpd, Phtf2, Ccne2, Pias2, Rffl, Exosc8, Kmt5b, Csk, Ssu72, Galr3, Cul1, Wiz, Mtg1, Eif4a2, Psmd1, Tnk2, Dynlt1, Pik3ca, Tubd1,
Auts2, Rpf2, Nanp, Arfip1, Rdm1, Tspyl4, Rab3gap1, Hadhb, Tmem87b, Timcc, Sec31a, Usp48, Gtf2h1, Pik3r1, Acsl6, Dmxl1, Aifm2, Dph6, Scaf1, Kat2a, Pop5, Atp9b, Rhbdf1, Nos1ap, Cmpk1,
Jade3, Timm21, Cyb5d2, Gpsm2, Dele1, Pax9, Supt3, Rpl22, Phactr3, Tasp1, 9430015G10Rik, Hnrnph1, Ctnna3, Thbs2, Phf20, Rab2b, Atxn7l1, Haus5, Krr1, Cabin1, Rdh5, Stimate, Txndc15, Agpat3, Gtpbp10,
Kdm1a, Cfl2, Mapk1ip1l, Tlcd1, Psmc6, Ccp110, Tfg, Dennd5a, Dhrs4, Cdan1, Eif1a, Gadd45b, Tor1aip2, Leprot, Hnrnpk, Unc119, Rprd2, Asap1, Ube2t, Lrrc71, Med4, Gabpb1, H1f10, Ddost, Cat,
Ube2q2, Ddx17, Mcrs1, Idi1, Use1, Exoc1, Drc3, Pum3, Commd7, Ppp3r1, Focad, Zfp260, Vps28, Eef2k, Sbno1, Adnp2, Sned1, Brd8, Cct4, Pja2, Gm20441, Garre1, Tbc1d2b, Ext2, Tmem177,
Creb1, Ccdc28b, Pelo, Mrps17, Senp3, Stk32c, Arih2, Rab9, Ube2m, Ip6k1, Dnai4, Ralb, Etv5, Mrpl27, Sftpa1, Jam3, Arv1, Stim1, Mea1, Tsg101, Irx1, Nudt13, Flna, Nrdc, Gjd3,
Tns1, Exosc5, Gstz1, Cdr2, Arrb2, Pdgfb, 1600014C23Rik, Sox11, Kat7, Sik1, Myl6, Maged1, Mynn, Tmem266, Lamtor2, Pogz, Synpo2l, Dapk2, Pan3, Ctdsp1, Avl9, Ice1, Ccni, Tc2n, Larp4b,
Tpp1, Siae, Ap5m1, Cecr2, Net1, Raph1, Pank1, Akr1a1, Klhl31, Tfip11, Eva1c, Gdi2, Cyp20a1, Ube4b, Pwwp2a, Khnyn, Taf1c, Gsk3b, Dnaja2, Mafa, Tbk1, Ptpn12, 4930524J08Rik, Mff, Hnrnpa3,
Rpl36, Irf2bp2, Sp2, Dph5, Iqcc, Brpf3, Mttp, Mtarc2, Spred2, Cnst, Abcd3, 3110001I22Rik, Kdm5c, Dennd4c, Pomgnt1, Ttl, Maip1, Pfkfb4, Dmap1, Exosc10, Ccdc97, Tmbim4, Sp3, Zfp747, Homer1,
Sulf1, Luc7l, Clint1, Taf6, Wbp11, Slc38a1, Stox2, Chchd7, Foxn3, Epha7, Ldah, Lmnb1, Mrpl33, Hsd17b11, Zc3h11a, Prpf40a, Emc2, Ddx21, Nkiras1, Slc16a10, Dctn4, Srp19, Eef1akmt1, Mtrr, Dtx3l,
Dhx36, Phyh, Alkbh6, H2ac7, Bbs12, Arhgef18, Plaa, Acaca, Chchd4, Washc4, Lrrfip1, Reck, Erc1, Dhx9, Elapor1, Snx33, Zfp788, Castor2, Mfge8, Mfsd2b, Zcchc7, Kctd3, Ccny, Gem, Sgcg,
Gpx4, Zfp568, Hnrnpr, Cenpe, Hnrnpa2b1, Fam53b, Slc26a3, Zfp93, Vps11, Zfp292, Myh7, Scpep1, Lcp1, Numbl, Nckap5l, Dus2, Skap2, Stard6, Ube2v2, Ccser2, Cenpo, Prdx5, Zfp326, Cyfip1, Oxsr1,
Gm13274, Serhl, Pecr, Kbtbd6, Stra6, Taf1a, Dusp16, Ubr5, H1f1, Parp3, Pvr, Upf3a, Sepsecs, Itgb1, Lrrc8d, Col1a1, Spsb2, Polr2b, Znhit3, Sdr42e1, Cdk4, Ganab, Dph3, Pdk2, Ampd3,
Asb8, Slc7a6, Smap1, Rps6ka4, Gtf3c1, Ift56, Prcp, Larp4, Ywhaq, Stat3, Zfp346, Pdxdc1, Lnx1, Pld1, Gamt, Trip12, Myo1h, Dusp1, Ubb, 1700034E13Rik, Rps16, Chd7, Dgcr6, Birc5, Lig4,
Atp8a1, Fam178b, Eif4a3, Prkab2, Prkcsh, Hexa, Clec16a, Usp19, Slc35a1, Ndst3, H2ac23, Prr15l, Usp6nl, Ehbp1, Lypla1, Clasrp, Triqk, Mrpl37, Glcci1, Rpe, Galnt7, Dipk1a, Nip7, Wdr77, Emx1,
Isy1, Tmem201, Emc8, Phykpl, H1f2, Ccdc163, Troap, Miga2, Rab21, Ferry3, Atp5pb, Trim72, Rad23a, Plcg1, Itgb2, Batf2, Cyp1b1, Rangap1, Epb41l1, Dpy19l1, Katnip, Rfc1, Rps2, Ccdc186, Rcn2,
Gas1, Uck2, Sbf2, Phlpp1, Hspg2, Lmbrd1, Crkl, Fam111a, Cpeb1, H2bc14, Srsf11, Ubc, Tlx2, Spats2, Cdc26, Lactb, Slc29a3, Rreb1, Smim33, Zfp142, Rai1, Cdc42bpa, Zmiz1, Tsn, Zfp318,
Nelfa, Pdxp, Terf2ip, Snn, Tinagl1, Slc25a10, Ndufa9, Ube2dnl2, Mia3, Rnf135, Tmem80, Ap3s2, Foxj1, Htra2, Alyref, Ddah2, Alg5, C2cd3, Serbp1, Rbbp6, Ndrg4, Sod1, Pramel12, Tbp, Yipf4,
Znrf1, Blm, Arl2, Chka, Zfp622, F2r, Ndufa2, Uggt2, Cdk5, Lsm14b, Caprin2, Wdfy1, Zpr1, Usp39, Exoc2, Usp24, Timmdc1, Dennd6a, Nup133, Map3k3, Lcmt2, Anp32e, Fstl1, Ttpal, Pmepa1,
Clcc1, Chd6, Fzd8, Herc2, Dexi, Nfkbib, Gm10840, Lacc1, Itpkb, Eef1g, Rock2, Rbm20, Rbm6, Ndufaf1, Klhdc10, Idh1, Dux, Bcap29, Myl4, Wdr4, Kcne1, H3c1, Kdm5a, Wnt11, Cox20,
Cs, Nfs1, Gramd1a, Socs2, Acsl1, Tnfrsf9, Kifc5b, Ddx46, Mfap1b, Pdzd2, Gdpd1, Poldip3, Nfatc2ip, Ppia, Trp53bp1, Hnrnpab, Hk2, Cideb, Armcx4, Bltp3b, Grik5, Esrrb, Itpr1, Bag6, Man1b1,
Mif4gd, Pts, Ankhd1, Bbs9, Phospho1, Snu13, Phlpp2, Trim37, Abcg2, Wbp2, Nbr1, Ergic1, Gm15446, Cox16, Tars2, Cdiptos, Snai1, Vdac2, Tardbp, Limk2, Uqcrfs1, Rfk, Arpc3, Limd1, Hsf1,
Trmt1, Calr, Gpatch3, Fkbp5, Zdhhc4, Ubxn7, Foxp1, Pprc1, Hes6, Tgfb1i1, Vegfb, Aldh1l1, Cnppd1, Phlda3, 4921504E06Rik, Aldoa, Dctn3, Brd10, Nfkb1, Bap1, Jrkl, Ubqln1, Tmem185b, Pde4dip, Tsc22d1,
Hnrnpul1, Srsf2, Lrp12, Mrps6, Fancd2, Grhpr, Elob, Rnf14, Anapc1, Nedd4l, Nr4a2, Wdr1, Shroom2, Ccdc32, Dab2ip, Ikzf2, Mapkapk2, Saysd1, Mta1, Tbc1d10a, Msn, Zfp84, H2ac22, Ccz1, Tuba1b,
Maco1, Ablim1, Gnas, Rfx7, Map2k4, Rbbp8nl, Oxsm, Mvd, Hagh, Btf3, Cox7a2, Slc25a29, Pcif1, Dennd1b, Rp2, Msh3, Lmo2, Dstn, Zbtb11, Rbm27, Arhgap18, Qrich1, Gnl2, Pth2r, Usp36,
Sf3b6, Egln1, Fdxacb1, Ppp4r1, Tatdn2, Mterf3, Mef2d, Dmtf1, Arpp19, Upf2, Retreg3, Gpr107, Pithd1, Atp5f1c, Tbc1d19, Timm17a, Bhlhb9, Zfp87, Caap1, Dhodh, Rpl27a, Zfp646, Cyth3, Yars2, Fnip2,
Atp6ap1, Chmp2a, Tbcc, Ciart, Fbxw8, Cdc42, Zfp40, Lnpep, Eed, Aopep, Trp53inp2, Myadml2, Tmem126b, Sap30, Tmem94, Aplp2, Ndufs7, Rps11, Mex3a, Rilp, Nrip3, Uba3, Bmyc, Mrpl39, Bend6,
Bcar1, Naa16, Epn1, Nmral1, Asf1a, Ago1, Sema4d, Rela, Golgb1, M6pr, Nap1l4, Abcb1b, Hemk2, Epb41l5, Vps72, Pdlim5, Crppa, Icmt, Sgo2, Rab6a, Trnt1, Sh2b3, Rpl34, Arel1, Adgrl1,
Gstt3, Sf1, Stkld1, Zfp668, Zfp740, Fbh1, Cib1, Ankrd16, Cox15, Ddx3x, Zfp560, Shmt1, Faap20, Oxnad1, Ptprq, Erp44, Adcy3, Cks1b, Dmrta1, Zfas1, Zfp777, Hdac5, Trip11, Tgfb3, Lonp2,
Cog5, Yif1a, Larp6, Wdr54, Cdc42se1, Thap1, Zmynd8, Fam168a, Cenpp, Pik3c2a, Eif4g2, Plpbp, Polr1c, Iqsec1, Hsdl1, Slc35b1, Dzank1, Park7, Pex12, Natd1, Plpp5, Cbx8, Prmt3, Ptov1, Prrc2b,
Ptpn4, Usp40, Trib1, Hgs, Cul5, Syf2, Calm3, Tab1, Kras, Hs1bp3, Tent2, Rfx1, Eif2ak4, Hps5, Mettl18, Kctd14, B4galt1, Zfp946, Wnt9a, Ranbp17, Rab11fip5, Slc39a3, Lhfpl2, Nop58, Hycc2,
Srpk2, Sltm, Uckl1, Usf1, Rpl37a, Fkbp14, Derl1, Rraga, Etfb, Hdlbp, Cracdl, Csde1, Rpl10a, Kcnk13, Bphl, Cox11, Ndufb5, Paxx, Scn2a, Lrrc63, Ahcyl2, Klhl9, Psmc5, Mtx3, Aff2,
Eapp, Nampt, Ubxn6, 3110070M22Rik, Ier3, Lcor, Dpy30, Cdc25c, Gjc1, Cul3, Odad3, Trpm7, Irf2bp1, Naa20, A730061H03Rik, Rps8, Nectin2, Pole4, Lims2, Cnot7, Trp53rkb, Ajm1, Nek2, Nelfb, Mbd4,
Tmem267, Ppm1m, Zmym4, Btnl9, Ide, Ttc39d, Uhrf2, Kif20a, Siral2, Cped1, Smarcal1, Dsg1c, Clic4, Ap3m2, Tssk6, Mocs1, Lonrf2, Echs1, Stag2, Vcl, Pde4d, Npcd, Ecd, Lars1, Arl6ip1,
Inpp1, Pi4k2a, Fis1, Smarcd1, Acad9, Krt7, Dnajc14, En2, Get1, Sh3bgrl3, Rab3gap2, Hyal2, Tmem198b, Trim23, Thumpd2, Pon2, Nup107, Lrriq3, Tnpo1, Fbxo45, Csnk1g3, Tnik, Adamts17, Banf1, Ccdc127,
Nfkbiz, Plscr2, Rab7, Hcrtr1, Med21, Zranb2, Zfp236, Rnf123, Egfr, Evl, Hspa8, Crybg2, Taf15, Pigc, Rrm2, Fry, Cnbp, Nt5dc1, Psmb7, Gm14401, Tmem50b, Ppm1f, Tmem167b, Sdhd, Efr3a,
Prc1, Taf12, Sh3bp4, Ap1g1, Nav2, Crtc1, Dcaf8, Btbd9, Kif1c, Gusb, Usp33, Gpbp1l1, 6030469F06Rik, Plin2, Sos2, Btrc, Nek11, Fam220a, Nae1, Slc19a2, Herpud2, Psme4, Rpl15, Vegfa, Fzd9,
Trmt10b, Tex9, Plac8l1, Prkg1, Oxld1, Ppp2r5d, Ttc41, Wasf2, Dcst1, Cwf19l1, Lhfpl6, Rcor3, Tnrc18, Tmem68, Nrf1, Sdcbp, Id3, Zdhhc19, Itpr3, Cc2d1b, Psat1, Atraid, Fbxw2, Rxrb, Lonp1,
Shoc2, Rab3d, Psma6, Acadm, Pcca, Cisd2, Ttc17, Eaf1, Itprip, Dpy19l4, Cenatac, Ccdc88c, Api5, Klhl2, Seh1l, Ing4, Nubp2, Actl6a, Ptpn11, Sharpin, Apba3, Nudt19, Nsd2, Zfyve26, F11r,
Bicdl1, Zfp275, Bbs1, Tsacc, Stau1, Scx, Taf13, Fbxo38, Ctrc, Kalrn, Casp6, Ampd2, Mcts1, Synj2, Guk1, Efcab7, Prdm10, Igsf6, Ywhab, Cux2, Ankrd1, Cmss1, Mrtfa, Sh3bgrl, Pip4p2,
Esyt1, Slc27a3, Dnajb2, Osbpl5, Atp5pf, Rabep2, Cops7b, Rab28, Whr1, Cope, Klhl7, Pard3, Sdf2l1, Clic1, Retreg2, Fam162a, Hdgfl3, Tubb4b, Herc3, Rgs9bp, Uspl1, Arhgef4, Ndufb3, Snx4, Mettl25b,
Csrp1, Vcpkmt, Sephs2, Chchd2, Slc25a36, Cmc4, Asxl3, Xbp1, Rps27l, Dynll1, Vgll4, Sbno2, Etl4, Katnbl1, D2hgdh, Mycn, Bop1, Klhdc3, Mtpn, Sgpl1, Mrpl17, Cox6c, Zfp827, Sack1e, Myl2,
Crlf3, Ptgfrn, Nme1, Ptges2, Hilpda, Rnase10, Dap3, Gm7008, Cpap, Znrd2, Asxl2, Bard1, Itm2b, Btg2, Smyd1, Hoxb2, Gm10447, Mcm7, Tmem248, Ikbkb, Fbxo4, Acsf3, Zfp36l1, Hmbs, Ctsd,
Atg5, Hspa1a, Dnai3, Pdzd7, Scfd1, Emd, Zfp119b, Tbcel, Spink10, Sp1, Zfp882, Sema4c, Wdr62, Znhit2, Sft2d1, Tmem120b, Pcsk5, Ahcyl1, Lrrc10, Zfp113, Clcn2, Trim26, Smdt1, Tceanc, Rabggta,
Galc, Slc25a12, Cnot8, Mrps18b, Cuedc1, Tnfsf13b, Mbnl1, Ascc3, Usp49, Mdm2, Ndufb10, 2010315B03Rik, Wdr55, Lmod2, Gtf2h2, Ywhag, Chd4, Bsg, Chrd, Slbp, Lrrc58, Ncor2, Pakap, B4galt3, Paxip1,
F3, Laptm4a, Cfap119, Ube2b, Hip1, Cep95, Tuba8, Ric8a, Rrp9, Ppil1, Gla, Rnf225, Fam161b, Arl16, Tcea2, Kcne2, Atp5pd, Cdk2ap2, Clic3, Gnl3, Gcat, Hspa2, Pradc1, Phlda1, Depdc1b,
Tpi1, Asap2, Inka1, Umps, Cadm1, Muc1, Tle6, Fam228b, Wdr83, Paics, Tsc22d2, Trim68, Idh3a, Rex1bd, Slc2a4, Ormdl1, Ttll11, Gm20390, Gm3739, Elavl1, Otud1, Nedd9, Otud4, Pam, Pcdhgc3,
Rps6ka3, Nde1, Esyt2, Katnb1, Ccdc12, Atf2, Sf3b2, Plppr1, Fbf1, Maskbp3, Fam133b, Pelp1, Trim17, Oaz1, Tpst2, Tut4, Mrrf, Flrt2, Hmbox1, Fads1, Kctd18, Map6, Elk1, Arid1a, H1f4,
Zfp523, Hmox1, Kansl2, Nr6a1, Cop1, Jak1, Spred3, Nup35, Arf6, Plekha4, Gmeb2, Ddhd1, Rab5a, Dusp28, Tmco6, Fundc2, Iqcg, Gstcd, N4bp2l2, Ifnar1, Naa35, Git2, Psmd14, Pomt1, Triap1,
Fnbp1l, Mfsd1, Cited2, Rpl4, Lmtk2, Casp3, Ldb1, Pet100, Tecpr2, Thoc1, Ppp1r8, Cln5, Nek1, D5Ertd579e, Ptch1, Pigp, Bfar, Zfp809, Tpr, Gm5444, Pigt, Primpol, Kat5, Mboat1, Gm29609,
Slc2a1, Tmem242, Hspa1l, Mnd1, Dapk3, Dcaf15, Ankrd13a, Dab2, Cand2, Exosc2, Mon1b, Nicn1, 2210016L21Rik, Timm22, Trappc2l, Tnpo2, Jarid2, Cip2a, Galk2, Nlgn2, Gpsm1, Atp13a3, Meak7, Uap1, Serinc3,
Cmya5, Amigo3, Arhgap17, Tle1, Kpnb1, Msantd2, Prelid1, Bcl11a, Noc3l, Klf11, Dhx35, Tatdn1, Zfp579, Grk4, Son, Hmgcr, Sv2a, Tm9sf3, Lpgat1, Tulp4, Arpc5l, Trap1, Pwp2, Ankrd40, Prss48,
Ttk, Dnm2, Wars2, Lsm5, Eif4ebp1, Macroh2a1, Derpc, Cyth1, Polr3k, Klf13, Poc1a, Mogs, Ttc7, Ciao3, Slc39a10, 9530068E07Rik, Inpp5k, Tlcd3a, Lbhd1, Slc22a15, Nsmaf, Rheb, Lrrc59, Rpl5, Tomm40l,
Ints5, 1110004F10Rik, Sec22b, Shroom3, Phospho2, Dbi, Slc9a8, Smndc1, Anapc5, Zfp871, Pdcd7, Cry1, H13, Otub2, Sesn3, Kcnn2, Tti1, Slc25a28, Kctd12, Frg2f1, Tbl3, Cpne3, Lclat1, Tubb2a, Naa15,
Zbtb37, Rgs3, Zcchc24, Mtx2, Ripor2, Zhx2, Rpl10, Smg1, Os9, Dcaf10, Lrr1, Zfp68, Dtnbp1, Wdr33, Letmd1, Ano6, Ninj1, Dus4l, Sox5, Mlxip, Tom1l2, Cactin, Txlna, Zdhhc12, Snapc1,
Rnf150, Dynlrb1, Hprt1, Stk40, Fpgt, Elovl1, Dcaf11, Vps25, Stk11, H2ac4, A130057D12Rik, Lrrc1, H1f3, Kif4, Arhgef2, Azin1, Sfta2, Acbd3, Celf1, Zfp628, Ccn2, Tomm7, Evc, Klhl8, Zfp414,
Ppp1r35, Cdca3, Gga3, Stn1, Nudt4, Uqcc4, Txn2, Wee1, Lrrc56, Tnfrsf21, Ptgr2, Selenok, Pigu, Sox21, Phactr4, Gdi1, Cpt1c, G3bp2, Rap1gds1, Xpot, Abtb1, Shmt2, Mb21d2, Asic4, Xab2

Transcription factor: Nkx2-5 (NK2 homeobox 5)
